# PMC1851054 F6

Organism: Homo sapiens
Source: Enrichr library PFOCR Pathways 2023
Set type: genes read from a pathway figure of a published paper
Resource: https://pfocr.wikipathways.org/

Genes (11):
- RAC1 (Rac family small GTPase 1)
- CD48 (CD48 molecule)
- MICA (MHC class I polypeptide-related sequence A)
- H2-T-PS
- VAV1 (vav guanine nucleotide exchange factor 1)
- H2-T23
- MICB (MHC class I polypeptide-related sequence B)
- PAK1 (p21 (RAC1) activated kinase 1)
- MILL2
- HLA-E (major histocompatibility complex, class I, E)
- CD28 (CD28 molecule)

Study: PMC1851054
